# V$PAX3 01

Organism: Homo sapiens
Source: Enrichr library Genome Browser PWMs
Set type: genes with a predicted binding motif of a transcription factor near the promoter
Resource: http://hgdownload.cse.ucsc.edu/goldenPath/hg18/database/

Genes (22):
- AP1S1 (adaptor related protein complex 1 subunit sigma 1)
- CACNA1G (calcium voltage-gated channel subunit alpha1 G)
- CBX8 (chromobox 8)
- CLPTM1 (CLPTM1 regulator of GABA type A receptor forward trafficking)
- CRY1 (cryptochrome circadian regulator 1)
- FAM162A (family with sequence similarity 162 member A)
- FBXO11 (F-box protein 11)
- FGF10 (fibroblast growth factor 10)
- KCNE4 (potassium voltage-gated channel subfamily E regulatory subunit 4)
- LOC112885
- LOC170261
- MAP1A (microtubule associated protein 1A)
- MYH2 (myosin heavy chain 2)
- NOL4L (nucleolar protein 4 like)
- NOTCH2 (notch receptor 2)
- NOTCH2NLA (notch 2 N-terminal like A)
- PLCXD2 (phosphatidylinositol specific phospholipase C X domain containing 2)
- RTF1 (RTF1 homolog, Paf1/RNA polymerase II complex component)
- SRSF6 (serine and arginine rich splicing factor 6)
- STXBP1 (syntaxin binding protein 1)
- YARS1 (tyrosyl-tRNA synthetase 1)
- ZIC1 (Zic family zinc finger 1)
